RP11-770J1.5
Homo sapiens, miEAA, NPInter mature

microRNAs (56):
- hsa-miR-103a-2-5p
- hsa-miR-106a-3p
- hsa-miR-106b-3p
- hsa-miR-1224-3p
- hsa-miR-1251-5p
- hsa-miR-129-5p
- hsa-miR-1298-5p
- hsa-miR-143-3p
- hsa-miR-155-3p
- hsa-miR-18a-3p
- hsa-miR-18b-5p
- hsa-miR-19b-1-5p
- hsa-miR-200b-5p
- hsa-miR-200c-3p
- hsa-miR-20b-3p
- hsa-miR-218-1-3p
- hsa-miR-25-3p
- hsa-miR-299-3p
- hsa-miR-320b
- hsa-miR-320c
- hsa-miR-320d
- hsa-miR-326
- hsa-miR-330-3p
- hsa-miR-335-3p
- hsa-miR-33a-3p
- hsa-miR-33b-3p
- hsa-miR-340-5p
- hsa-miR-363-5p
- hsa-miR-3666
- hsa-miR-367-3p
- hsa-miR-371a-3p
- hsa-miR-374c-5p
- hsa-miR-410-3p
- hsa-miR-429
- hsa-miR-4429
- hsa-miR-452-3p
- hsa-miR-4676-3p
- hsa-miR-4735-5p
- hsa-miR-4770
- hsa-miR-4782-5p
- hsa-miR-485-3p
- hsa-miR-493-5p
- hsa-miR-501-3p
- hsa-miR-502-5p
- hsa-miR-519d-3p
- hsa-miR-526b-3p
- hsa-miR-6088
- hsa-miR-655-3p
- hsa-miR-665
- hsa-miR-668-3p
- hsa-miR-6884-5p
- hsa-miR-7153-5p
- hsa-miR-892c-3p
- hsa-miR-92a-1-5p
- hsa-miR-92b-3p
- hsa-miR-93-3p
